Organism: Homo sapiens
Source: DGIdb

Targets (6):
- PIK3CG (phosphatidylinositol-4,5-bisphosphate 3-kinase catalytic subunit gamma): NCI
- IL17A (interleukin 17A): NCI
- PRL (prolactin): NCI
- GGT1 (gamma-glutamyltransferase 1): NCI
- DDIT3 (DNA damage inducible transcript 3): NCI
- CTSG (cathepsin G): NCI

Compound: MANNITOL
